Organism: Homo sapiens
Source: miEAA, GO Annotations indirect mature

microRNAs (173):
hsa-miR-7157-5p, hsa-miR-34a-5p, hsa-miR-193a-3p, hsa-miR-6870-3p, hsa-miR-215-5p, hsa-miR-1-3p, hsa-miR-19a-3p, hsa-miR-9-5p, hsa-miR-4524b-5p, hsa-miR-199a-3p, hsa-miR-1468-3p, hsa-miR-141-5p, hsa-miR-4418, hsa-miR-335-5p, hsa-miR-150-5p, hsa-miR-147a, hsa-miR-504-5p, hsa-miR-3941, hsa-miR-1-5p, hsa-miR-520h, hsa-miR-320a-3p, hsa-miR-200c-3p, hsa-miR-576-5p, hsa-miR-16-5p, hsa-miR-548aw,
hsa-miR-134-5p, hsa-miR-6748-5p, hsa-miR-302b-3p, hsa-miR-125a-3p, hsa-miR-335-3p, hsa-miR-186-5p, hsa-miR-3126-5p, hsa-miR-145-5p, hsa-miR-6769b-5p, hsa-miR-222-5p, hsa-miR-185-5p, hsa-miR-942-3p, hsa-miR-6871-3p, hsa-miR-29a-3p, hsa-miR-5681a, hsa-miR-4524a-5p, hsa-miR-372-3p, hsa-miR-107, hsa-miR-503-5p, hsa-miR-4761-3p, hsa-miR-4735-5p, hsa-miR-5692a, hsa-miR-548az-5p, hsa-miR-5692b, hsa-miR-4497,
hsa-miR-3150b-5p, hsa-miR-3150a-5p, hsa-miR-670-5p, hsa-miR-3129-5p, hsa-miR-3160-5p, hsa-miR-205-3p, hsa-miR-598-5p, hsa-miR-7-1-3p, hsa-miR-93-5p, hsa-miR-374b-3p, hsa-miR-660-3p, hsa-miR-203a-3p, hsa-miR-26b-5p, hsa-miR-1179, hsa-miR-361-5p, hsa-miR-29b-3p, hsa-miR-4719, hsa-miR-8485, hsa-miR-15b-5p, hsa-miR-329-3p, hsa-miR-95-5p, hsa-miR-205-5p, hsa-miR-1252-3p, hsa-miR-3924, hsa-miR-125a-5p,
hsa-miR-146b-5p, hsa-miR-369-3p, hsa-miR-7-2-3p, hsa-miR-495-3p, hsa-miR-568, hsa-miR-6756-5p, hsa-miR-298, hsa-miR-423-3p, hsa-miR-374a-5p, hsa-miR-21-5p, hsa-miR-4789-5p, hsa-miR-509-3-5p, hsa-miR-424-5p, hsa-miR-19b-3p, hsa-miR-718, hsa-miR-520g-3p, hsa-miR-567, hsa-miR-6768-5p, hsa-miR-302d-3p, hsa-miR-373-3p, hsa-miR-4483, hsa-miR-34b-3p, hsa-miR-6766-5p, hsa-miR-106b-5p, hsa-miR-6759-5p,
hsa-miR-206, hsa-miR-603, hsa-miR-330-3p, hsa-miR-429, hsa-miR-3163, hsa-miR-6793-5p, hsa-miR-378a-3p, hsa-miR-6875-5p, hsa-miR-374b-5p, hsa-miR-552-5p, hsa-miR-15a-5p, hsa-miR-548g-5p, hsa-miR-16-1-3p, hsa-miR-140-5p, hsa-miR-124-3p, hsa-miR-451b, hsa-miR-383-5p, hsa-miR-221-3p, hsa-miR-126-3p, hsa-miR-548f-5p, hsa-miR-296-5p, hsa-miR-101-3p, hsa-miR-101-5p, hsa-miR-1277-5p, hsa-miR-5688,
hsa-miR-181a-5p, hsa-miR-590-3p, hsa-miR-581, hsa-miR-410-3p, hsa-miR-20a-5p, hsa-miR-192-5p, hsa-miR-126-5p, hsa-miR-299-3p, hsa-miR-646, hsa-miR-1264, hsa-miR-363-5p, hsa-miR-548aj-5p, hsa-miR-4310, hsa-miR-6873-5p, hsa-miR-3158-5p, hsa-miR-20b-5p, hsa-miR-4672, hsa-miR-548x-5p, hsa-miR-199a-5p, hsa-miR-5193, hsa-miR-199b-3p, hsa-miR-133a-3p, hsa-miR-509-5p, hsa-miR-29c-3p, hsa-miR-200b-3p,
hsa-miR-4263, hsa-miR-548t-5p, hsa-miR-146a-5p, hsa-miR-497-5p, hsa-miR-6769a-5p, hsa-miR-106a-5p, hsa-miR-1293, hsa-miR-6838-5p, hsa-miR-548n, hsa-miR-297, hsa-miR-4775, hsa-miR-6745, hsa-miR-17-5p, hsa-miR-5692c, hsa-miR-5682, hsa-miR-103a-3p, hsa-miR-362-3p, hsa-miR-5694, hsa-miR-3662, hsa-miR-576-3p, hsa-miR-3646, hsa-miR-936, hsa-miR-195-5p

microRNA set: mammary gland alveolus development (GO:0060749)
